Gene list: helixloophelix
Species: Homo sapiens
Database: Harmonizome dataset GeneRIF Biological Term Annotations
Set type: biological term
Association: gene-biological term associations from literature-supported statements describing functions of genes
Measurement: association by literature curation

Genes (35):
MYF6, AKT1, NR0B2, CC2D1A, PPP2R5D, NEUROG1, USF1, ID1, TWIST1, TXNIP, DLX6, BCL3, ID2, TCF23, MYOD1, MYF5, NHLH2, NEUROD1, CASK, CCNDBP1, BHLHA15, AKT2, PIAS1, TP53, FIGLA,
ID3, DPP4, NEUROG3, POSTN, NTRK2, TGFB1, MLXIP, CDKN1A, TCF3, CDKN2A
